# hidradenitis suppurativa

Organism: Homo sapiens
Source: DISEASES (Jensen lab), knowledge channel; confidence from 1 to 5

A hidradenitis that is characterized by chronic inflammation of the apocrine sweat glands, has symptom painful nodules, abscesses, sinus tract formation, scarring, erythema, pruritis, and pain, and has material basis in chronic inflammation of the apocrine sweat glands leading to recurrent folliculitis and an accompanying immune response that worsens inflammation.

Genes annotated directly (3):
- PSEN1 (presenilin 1): confidence 5, MedlinePlus
- NCSTN (nicastrin): confidence 5, MedlinePlus
- PSENEN (presenilin enhancer, gamma-secretase subunit): confidence 5, MedlinePlus

Identifier: DOID:2280
Synonyms: acne inversa; acne inversas; suppurative hidradenitis
Parent terms: is a hidradenitis; is a Bacterial Skin Diseases; is a Suppuration
